coenzyme Q10 deficiency disease
Homo sapiens, Alliance of Genome Resources disease annotations

A mitochondrial metabolism disease that is characterized by a deficiency of CoQ10 resulting from reduced biosynthesis.

Identifier: DOID:0050730
Synonyms: coenzyme Q deficiency; CoQ Deficiency; primary coenzyme Q10 deficiency; primary CoQ10 deficiency; ubiquinone deficiency
Parent terms: is a mitochondrial metabolism disease; is a Ataxia; is a Muscle Weakness
Child terms with annotated genes: primary coenzyme Q10 deficiency 1 (1); primary coenzyme Q10 deficiency 2 (1); primary coenzyme Q10 deficiency 3 (1); primary coenzyme Q10 deficiency 4 (2); primary coenzyme Q10 deficiency 5 (1); primary coenzyme Q10 deficiency 6 (1); primary coenzyme Q10 deficiency 7 (1); primary coenzyme Q10 deficiency 8 (1); primary coenzyme Q10 deficiency 9 (1)
Evidence codes: IEA electronic annotation

Associated genes (7):
- COQ2 (coenzyme Q2, polyprenyltransferase): implicated via orthology, IEA based on COQ2 (Sce)
- COQ4 (coenzyme Q4): implicated via orthology, IEA based on COQ4 (Sce)
- COQ5 (coenzyme Q5, methyltransferase): implicated via orthology, IEA based on COQ5 (Sce)
- COQ8A (coenzyme Q8A): implicated via orthology, IEA based on COQ8 (Sce), Coq8 (Dme)
- COQ8B (coenzyme Q8B): implicated via orthology, IEA based on COQ8 (Sce), Coq8 (Dme)
- COQ9 (coenzyme Q9): implicated via orthology, IEA based on COQ9 (Sce), Coq9 (Mmu)
- PDSS2 (decaprenyl diphosphate synthase subunit 2): implicated via orthology, IEA based on Pdss2 (Mmu)

Further genes annotated to more specific terms (3):
- COQ6 (coenzyme Q6, monooxygenase)
- COQ7 (coenzyme Q7, hydroxylase)
- PDSS1 (decaprenyl diphosphate synthase subunit 1)
